Organism: Homo sapiens
Source: Harmonizome dataset BioGPS Cell Line Gene Expression Profiles
Set type: cell line
Association: gene-cell line associations by differential expression of gene across cell lines
Measurement: gene expression by microarray

High expression (938):
ACTL7A, CSDC2, CUZD1, ALOXE3, ALLC, CPAP, SLC5A2, LOC441601, DNAAF11, GPR6, PRND, MRM1, FES, MAS1, TCP11L1, CDH15, CPA2, CWC25, C6, LHX3, F13A1, RPS6KA4, NXPE4, NOC4L, FGF1,
HTR1B, NCS1, B4GALNT1, RASGRF1, TLR6, TLR5, GZMK, AEBP1, PYCR3, GLI3, POLR1E, MAGOHB, LINC00574, CHML, AVPR1B, TREM2, PLG, CNR2, HSPA1L, PLA2G3, JAK3, SV2B, SYNE1, CARD8, TPSG1,
RPL13P5, LOXL3, ZFP30, RPL10L, MAGEA1, RNASE3, CALB2, NPHS2, ART1, PSPN, CXCR1, TRPM2, TFCP2L1, MT4, OR6A2, PCID2, RNF216, TUBA3D, IKZF5, SLC5A7, MYO1F, CCL19, TXNRD2, B4GALT2, TUBA3C,
NF2, RRP12, PITPNB, TPST2, LARP7, PHC3, C1orf105, HRC, AGO1, WDR77, EIF2S1, CHD4, TEAD4, VTI1B, PES1, SLFN12, BIRC5, POLR2D, IL18, GPR52, CLIP4, CISD1, ARHGEF38, SLC25A42, AQP8,
TAAR3P, FOXM1, CENPS, ZNF410, SNRPD3, GPR21, CPA4, TATDN2, ALS2CL, METTL17, MTHFD1, PPP1R14D, PMEPA1, PALS1, HMGXB4, DGKZ, PUF60, ERBIN, CEP55, ARHGDIA, PSMC5, MED6, NECAP1, NTAQ1, UFD1,
BOP1, ANO2, RORC, ELAPOR1, MAGEC1, STARD3, CHST4, FNTB, NAP1L2, PLAAT1, HBB, PAQR6, CYP2B6, MMP9, CILP, ST6GALNAC5, PRAMEF10, PTPRN, BPIFA1, RNASE1, NRXN3, LOC155060, ARC, LMTK2, PCLO,
INTS15, WBP11, NME7, CELP, HSF1, P2RY4, PRIM2, CBX7, PSMD3, BMS1, CHCHD2, ATP4A, PLEKHO2, RSAD1, GPR137, VOPP1, CHMP6, FTSJ1, LOC100129361, CABP5, GABRG2, ZNF35, USP5, ANKRD40, SNAPC1,
ERH, ZW10, AGPS, DOK1, TIAL1, YWHAH, CHORDC1, CNTN2, FOXJ2, SLCO1A2, SEC22A, PSMC6, DNAJA1, LZTR1, ZNF7, CYP3A4, USP46, MRPL12, TOMM22, CELA3A, ERCC6L, FLNC, TOMM34, RPS14, CDK14,
PPP5C, VRK2, ELOVL1, SMYD5, G3BP1, IL22, ZNF37BP, PPP1R17, MRTFA, RGS9, BMX, GRIN1, ALDH1L1, GRIN2B, RFPL3, SLC30A3, JPH3, PKD2L1, CACNB1, NCR2, NCF2, PEG3, LIMS3, MMP3, LRRC20,
CER1, DNAI2, SAMD4B, WNT16, HAPLN1, PGLYRP4, SOAT2, NDN, MS4A12, HOXC11, DNAJB5, IFT56, OVGP1, CBX2, LOC100286895, CLTCL1, MAGEA8, TRPM6, ASH1L, NAP1L3, MT3, NUDT13, ZFP69B, AKAP3, IQSEC3,
GJD2, CASQ2, ASMTL-AS1, EIF2AK1, BMP5, MRPL40, CENPA, TFIP11, NOS1, SRRD, WDR62, ALDH1B1, NDST1, TRIM45, F2RL2, DPP6, IGF2BP2, UTP11, FKBP4, HGH1, CAMK2G, SNW1, TSLIG2, FRMD1, DDX47,
H1-0, GPN1, POLD2, ODC1, EIF2B3, RBM25, TYW2, SPINK2, AUP1, MAGEA12, STRA13, CASKIN2, TAF5L, MAGEB2, DNAJC7, CANT1, ADSL, SMARCB1, RBM14, UBE2D4, ARAF, CDK3, POLR1G, SELP, MRM2,
LSM5, ABCF1, STRN, FSHR, UTP3, NTSR2, PLAGL1, PPP2R5E, ELOA, CCNE1, PSMC3, UBTF, NDUFA9, MAX, RAP1GAP2, MAP3K3, ICE2, CCNF, ITGB1BP2, ZNF280B, RSPH14, ZNF281, SLC25A10, EBNA1BP2, PLAA,
NCAPH, FOXD1, SLCO1B3, SMG9, TESK1, AOX1, MAGEA5P, SLC22A14, GABRA5, NEU3, MLN, PAGE1, SPANXC, ADAMTS3, ZPBP, PRB1, GJC1, BAGE, CCND2, SPRR3, LRRC23, RIMS2, NTM, ARHGAP33, ASCL1,
PGLYRP1, WDR5B, HTR4, NIP7, TEX261, GDPD5, NMT1, RANGAP1, LATS1, GCKR, FNDC11, PDLIM4, GATA1, NOL12, HBBP1, DUSP7, NOC3L, PCNX4, INSRR, GOLT1B, GFRA4, TUBGCP3, MGC2889, CSTF2, RPAP3,
SYNGR4, AMPD2, C1GALT1, LILRA5, GEMIN6, PRKRA, CHST10, DCLRE1B, BMI1, PDGFA, TPM2, UPK1A, WDR82, SNRNP40, TMEM14A, SAP130, FANCG, SENP5, SPRING1, KCNQ3, DCLRE1A, PSMG2, SUV39H1, ATOH1, PRPSAP1,
YBX1, TNFRSF25, LZTS3, THUMPD2, UBE2K, BTNL3, EXOSC9, FERRY3, PKMYT1, H3C6, LRP6, SPOP, PFDN6, BCCIP, PDLIM2, KPNA6, MYBPC3, RRS1, MPIG6B, NUBP1, MIS18A, POLR2J2, NDUFB6, CLP1, ZNRF4,
DPH2, MUC8, MICALL2, PSMD2, CIC, HSPA4, RNF139, ZNF174, IMP4, HUS1, FLJ20712, MT1G, OPRK1, HS6ST1, MTREX, ADGRB2, MAGEA4, PRKAB2, CRTC1, FRS3, CHRND, XDH, TMEM120B, SLA, CISH,
FSTL3, MPP2, BATF3, CTSE, MRAS, GPRC5D, WDR4, LMOD1, LIFR, TRABD, SCAMP5, BMPR1B, KLK7, PRLH, ZMAT4, RBM19, PLEKHA2, DHRS2, CAMK1G, RNF39, RIMBP2, COPS6, CDC42EP1, KPNA2, ZNF74,
TMED1, RFC2, PRKCQ, RRP1B, PHB1, GTPBP8, IPO13, NME1, SRSF1, MXRA8, MELK, IGHG1, MSL3, GTSE1, SFN, ERF, SRP72, CAPZA1, CSNK1G3, COASY, TSPO2, SLC19A1, EXOSC2, DERL1, CD3G,
SRSF2, ADCYAP1, PBK, KAT6B, ODF2, MED7, APEX2, BCAT1, RPL39L, ANGPT4, TOMM70, OGFOD2, PLAC1, PLIN1, ZNF236, TPRKB, WDR45B, RAD9A, TAF1B, PIGQ, KCNN4, GFUS, MRPL19, HNRNPA2B1, TROAP,
KLC2, ERAL1, SLC5A6, ZBED4, ADCY7, EDN2, IFRD2, USP3, DR1, SLC1A5, MKLN1, P3H4, NAA60, DRG1, LAS1L, TOPORS, INTS13, NR6A1, ZNF507, IPO4, CCT6A, CENPN, SLC6A12, MC4R, ZNF235,
RPS12, JRK, ZNF384, KCNMB1, ALOX12P2, BAIAP2, EXD2, ALG8, RHBDD3, SAR1A, AGO2, FTSJ3, EPB41L3, ITIH3, KCNA1, PHACTR4, KRT81, KIR2DS3, BPNT2, UNKL, ACKR5, CRCP, GMCL1, THAP12, MEPCE,
TIMCC, S100A2, AARSD1, RRP9, CENPC, H1-10, ZKSCAN5, NUP50, SGMS1, LTBP2, PRPH, IL2RB, TRIM58, GLI2, KLK2, GRK3, LAT2, SERPINB7, ADGRL4, PLCE1, OR2H1, HPX, CCR2, SLC39A9, URM1,
MMP16, ELAVL4, KLK5, MICALL1, DCAF17, RPA3, DNAJB2, NXPH3, TIAM2, COLEC10, LSM12, LOC100506469, OR12D3, CDC45, OCLM, GSTM5, TAF1, APCS, DNAAF1, PCOLCE2, BAG2, MRPL33, NRXN2, KIF18B, KBTBD4,
PTPRU, KCNN1, TUBD1, SPMAP2, GPR173, TK1, PRMT2IP, SLC11A1, ARHGEF17, PRDM16, RAPGEFL1, PAQR3, TIMM9, FBXL14, MLST8, CDC6, SPC25, SUMO3, FUT6, PMFBP1, C11orf68, NTRK3, NFYC, CDSN, EIF4G1,
APTX, ATAD2, PPP3R1, MED20, ATXN7L3B, MRPS16, KCNC3, EIF2B4, CDK9, VCP, TRPV1, RAD51C, PRIM1, SMURF2, RDH16, NFYA, TMEM186, FBXO5, UPF2, CETN1, PSMA2, MRPS28, CEP76, MNS1, TRPM8,
MYL2, KAT8, MYO1C, PLA2G10, EIF4E, EDRF1, ATAD5, MAZ, NUDT1, ABI2, PCBP4, KCTD14, LUZP4, HNRNPH3, C4BPA, MAFK, MELTF, IDO1, CD4, RPS6KA6, GALNT14, TP63, ZSCAN31, FER, TEDC2,
SLCO2B1, TMSB15A, ZNF142, MYL4, CWF19L1, RGS7, PCDHA9, TMPRSS6, ADAMTS12, CREBBP, PNO1, YBX3, MARS1, ZNF835, UBE3A, CCT8, HPS4, SCAF4, COMMD10, EMID1, LSAMP, APOM, BRMS1, CRKL, USP27X,
SYN2, ADAM29, CEP85, LRRC49, HSPB8, ZNF22, SAA4, ADTRP, PHTF2, SNHG3, STIP1, ZDHHC11, HOXB9, PYCR1, TIPIN, TSSK2, MAP2K3, LENEP, CCDC88A, PIP, ARHGDIG, RECQL4, LGALS4, ALG3, SDS,
USP32, ERLIN1, IL18RAP, FDXR, RNF186, GAS2L1, OR10C1, UBFD1, MMP19, LILRA6, FGF4, TPSB2, SEL1L, H2AC14, CCDC6, DDI2, RHOBTB3, TAP2, MCRS1, THAP7, MT1H, POLDIP3, GPHN, ARID5A, ZMYM1,
EXTL3, PPP1R13L, NARS2, POP4, NRAS, PSMB3, SEC24C, PLPPR3, TIMP1, RPS6KB1, DDX11, FRMD8, HABP2, COIL, GNAI3, GSK3A, NR2C2, XKR8, CSTA, UBE2D1, FOLH1, KCTD15, RNMT, TMEM177, POLD1,
PTPN18, CHRM4, CLXN, SLC7A6, GAPDH, MMACHC, PSMD1, NKX2-5, CA5A, CHRM5, TTR, KRT17, MAPK8IP1, RBP1, MAGEA11, SLC6A9, SIRAL2, CD79A, CYP27B1, TSPYL5, HTR1D, GPR19, APOH, PDE2A, TNFRSF12A,
MCM10, DISC1, XRCC6, AGRN, EPHB1, GAR1, ISLR, IRGC, TSNAXIP1, RAB30, GPA33, DGKD, OR1G1, RPLP1, ADGRG3, LRRC8B, CTF1, CCNB1, AIMP2, MOB3B, DDX18, FAM168B, TMEM185B, SPG21, DBF4,
FJX1, LARP1, OR3A3, NFIC, KHSRP, COPS7A, MAFG, POLR2I, U2AF1, SLC12A2, PRPF31, ESRRB, CLN8, PRR3, SERPINA1, MSH6, TFE3, UQCR10, SLAMF1, PAEP, DLK2, CD34, MCC, TBCCD1, CADM3,
TRIO, TPO, PPM1G, PPP3CB, PSMB2, PLEC, LSG1, MRPS7, PCDHB11, CEP135, FBP2, CTLA4, NEAT1, TARP, SKIL, PPM1F, SLC10A1, PPM1D, ICE1, FMOD, TMEM168, UPP1, AMBP, NPLOC4, MAST2,
ADRA1D, MT1HL1, FEV, GYPB, PRAMEF11, TEAD1, PPP1R37, ABL2, VPS28, SYNJ2BP, GSDMB, PRR11, ADPRH, NPC1L1, RBM22, MCM3AP-AS1, RAB15, EIF5A2, CD1C, PAX5, GPR87, BEND5, NUP155, RALGPS1, GTF2A2,
DPM2, TIMM10, KRT19P2, RDH5, URI1, DHRS11, RBM7, BMPR1A, CKS2, PITX3, FBXO40, RBM28, POMT2

Low expression (866):
ATPAF2, NDUFA13, MS4A5, GJC2, PPA2, HSPB3, ROM1, FBXW2, S1PR5, TREML2, REG1B, ARHGAP15, SLITRK3, CALY, SERPINC1, CYP11A1, PHOX2B, TNFSF13, RASIP1, UMOD, DLGAP2, CHMP2A, PROC, KIR3DS1, COXFA4L2,
FSCN3, HIC1, PIGB, RO60, IL36R, BGN, FN3K, MLC1, HLA-DQB2, LARP4B, CRYBA2, MAST1, CD207, PRG2, KCNK7, TRAV8-3, KRT38, HTR2A, PEX10, TTTY15, PYGM, LMX1B, CRYBB3, SLC22A13, KCNJ10,
TESMIN, FHIT, ANKRA2, HMGCL, KCNE5, DYNLRB1, IDI1, EAPP, SCN4A, PAK6, SGCA, B4GALT7, BLK, H4C2, DPEP1, CNMD, CYP2F1, TMSB4Y, CFI, GPR31, RNF5, CYP2J2, SLC22A11, LORICRIN, MAPK9,
CSF3R, FGR, DYNC2H1, CACNA1B, RNASE6, GRK1, USP29, CCR3, RBCK1, WASHC3, FBXO38, CETP, CDH20, TTC19, ANKS1B, ITGA9, GALNT8, MRPL34, HSD17B1, TALDO1, MMP26, RFXANK, IKZF3, RXFP3, GABRQ,
ASCC2, POMC, PGLS, SFTPC, SCGN, ALPK3, PNRC1, SRP14, GLP2R, H2BC13, TAS2R8, ZNF391, ST8SIA2, NDUFAF3, MC5R, ACTR3B, CROCCP3, HEXB, LTK, RHBDL1, POU3F3, STUM, DEAF1, ARIH1, IDH2,
UQCR11, SAT1, S1PR2, UBASH3A, ATP6V1G1, DNM3, VILL, ENDOG, PNPLA6, PTPRA, DYRK1A, SCN3B, IRF7, CDK5, POLR1HASP, NMBR, MCHR1, PRRG3, ADGRV1, IFNA7, LRP2BP, RYR1, PAXIP1, SPSB3, KIF17,
NDUFA3, CAB39, TOM1L1, SEC23B, ANGPTL7, TAS2R7, CACNA1E, BTG1, C2, IL9, LAG3, RNF113A, ABCB6, CYP3A7, AKAP13, METTL25B, UBL5, SLC5A4, ELANE, UCP1, PANK3, PRKCG, GOLGA3, TNNC2, IDUA,
CLEC3B, ABCA4, MXD1, HLA-DOB, SLC12A3, ARCN1, DAB1, SRP54, GUCY1A2, PCMTD2, CITED1, RAB9A, RMC1, STAT5A, ROPN1B, ATP6V1F, DCC, ATP1B3, SCN2B, STK39, HSD17B2, OTUD3, FOXC2, ASPA, ICAM5,
TRPV5, RABEP1, TNXB, NDEL1, OMP, NCALD, HSD11B2, CACNA1F, ACSF2, C5AR2, TBC1D15, POU4F2, VSIG4, PPY, LIPC, NPBWR2, GGTLC2, PDE1B, INSL6, HCN4, RFX1, FUZ, ZNF557, RNF10, LRIF1,
KRT5, NPPC, SLC17A1, ACSL3, TREX2, EPB41L5, TUT1, NCR3, RABGAP1, PGPEP1, TNF, DEFA4, PLEKHH3, RALGAPB, HAND2-AS1, PRDM8, EPS15, CAND1, KIR3DL3, CHRM2, KRT36, RPS6KB2, ASGR1, AIFM1, MARK3,
CRCT1, DNASE2B, DYNC1H1, UBQLN3, ACOT13, KCNH2, OR12D2, BSCL2, AICDA, CCDC82, WDR83OS, DKK4, ZGPAT, RALGDS, NPFF, SNAPC2, SPTSSA, DCAF10, KCNH4, MECR, PPP3CC, CPB2, H2BC17, RPA4, HLA-DRA,
PIGP, PROP1, GMPR, TKTL1, CPTP, NDUFA1, HOXB13, FZD10, OR7C2, CCNL1, ANXA4, APOO, NQO2, IRX5, HUNK, GABRB1, CASR, SIX5, OPN1SW, DNAH2, MLXIPL, TMEM187, ATP9A, GALR2, PDE6H,
RC3H2, ASCL2, GPR17, EZH1, TMEM80, ITIH4, FNTA, CDA, RBM23, CD5L, EXOC2, MKNK1, HTN3, LMAN1L, TICAM1, ABCB4, RPL23AP53, CDH7, LAMA3, PSMC2, TMEM59, HMGN1, KCNC1, MUC1, FXYD1,
OR2J3, H2AP, KYAT3, GRAP, UBR4, MCPH1, SUPT20H, SLC28A2, CHRNA4, CTRL, NUDT7, HAB1, TBCA, WNT3, ST7L, SCN8A, ZER1, FUCA1, C8G, DZANK1, SMIM8, ZNF205, ADAMTSL3, AJAP1, SPRR1B,
POLD4, FBXW4, GMPR2, FCGR1BP, ARRB1, FAF2, RUFY1, ZNF358, SCGB1D2, PPY2P, LPO, GET1, SKAP2, HEATR3, ATP2A2, ZSCAN2, RBM34, ULK1, KLHL25, SLC7A10, FASLG, VSTM4, CANX, NBAS, SNHG32,
HAGH, PTH2R, PTCH2, LINC00474, GBX1, TMEM121, INTS6, LRIT1, TERF2IP, AMHR2, KLHDC10, CXCL9, CALM1, SH3TC2, PDE6D, PDIA4, TNMD, SLC22A17, NTN3, GPR18, CTC1, LIMD2, RORB, NAGLU, FAP,
WDR37, IDH3G, AKAP7, KRT1, SOX1, ARPC5, IFNA21, MIR600HG, RANBP9, CMTM6, CNR1, OR11A1, KEL, NDUFA8, KIF13A, H3C1, DLK1, EPHA1, VENTX, TIE1, FAM8A1, MYH7B, SAG, SPG11, VEGFD,
NUBPL, ALOX12B, MTMR10, ZNF292, SECISBP2, AVP, TNFRSF17, SNX29, ATP6V1A, INHBB, ZNF137P, LRRC47, ERCC2, NPL, PSG2, TRIOBP, MARCO, GUCY2D, CSNK1G2, PSMG1, HSPA4L, IGF2BP3, KLC1, DCTN2, SP3P,
PPP6C, MEGF9, ZNF385D, FCN1, KLHDC2, SERPINF2, SLC6A3, MGAT4B, IL25, MMP11, CLDN7, MYH15, TTC3, FBXW11, MICB, RNF103, TH, PCCA, ZNF223, UPK3A, INSIG1, PDE9A, MTDH, CIAO3, SLC45A2,
NDUFAF1, RTF1, PNPLA2, SOSTDC1, FTCD, CCL4, BMP10, MYOZ3, POU5F1P4, GLUL, IRF5, NEUROD1, R3HDM2, AMMECR1, LRIG1, PRSS2, ATP6V0E1, CDH1, KCNAB3, SNX5, USP20, CBR4, PSORS1C2, SLC25A6, CARMIL1,
CDIPT, SSX5, VPS13D, HSD17B4, ENDOU, GADD45G, GADD45GIP1, HBP1, MYCBP2, UQCC1, KCNQ2, RACK1, UBE3B, ADRB3, HDC, NDST4, PCDHGA1, F7, KIF13B, ITGAX, SEC63, TRIM46, PJA2, SLC23A2, INTS3,
TRPC4AP, P4HA1, ATP6V0A4, THNSL2, BIRC7, SOX18, SUCLA2, JAK1, NDFIP1, PAPOLG, EFS, UCKL1, NPTXR, SLC39A2, TNNI3K, RBM12B-AS1, CREB3L2, VPREB3, CC2D1A, NR2F1, PGC, CYP2W1, PLCH2, RAB21, ATP6V1E1,
PAFAH1B1, CCNK, GABRE, CYP21A2, GFRA2, EIF4G3, IL17B, VSX1, TMEM135, ALDH4A1, CLIC3, ZP2, CAVIN2, TEX15, MKRN1, TUBBP5, RPL37, CNTLN, DKKL1, HDHD3, CEACAM21, AP5S1, ENTPD1, OCM2, CFP,
LAMB2, TPT1, OCRL, ETS2, GPATCH8, STXBP1, EPCIP, STX12, BIN2, MYBPC2, PIKFYVE, TAAR2, PCDHGA3, INPP5D, PCDHB1, RIC3, IBTK, SMARCA5, CBL, H4C13, ERCC5, ZSWIM8, PIK3R2, CST6, TDRD12,
HOXB8, MKNK2, LHB, CDX4, DNMT3A, STK24, TECR, GML, FBXO28, BRD3, CFAP298, PYGO1, USP8, RNASET2, OSBPL7, PNLIPRP1, COX7A1, PHAF1, COG7, CD14, MLLT1, CLDN3, COLQ, ASAP2, ANXA13,
NRTN, ELAC2, HGFAC, CCDC81, AMN, GAS8-AS1, STAT5B, MUC16, TRANK1, GRIA2, RAI1, PPBPP2, KRTAP2-4, SLC6A4, LRP10, MED14, RPS7, CATSPERB, PPP1R3D, TBX4, ANK1, FASTK, DDX41, TNFRSF14, MICAL1,
COMP, MINDY2, RAB3GAP2, LTB, GOLGB1, CLEC5A, PTPRT, CPT1A, CDHR1, CD247, KRCC1, SMARCD2, GNB1, GFOD3P, DEPDC5, NAT8B, MEF2C, GSTT2, THOC2, ZNF224, KLK6, UBE2J1, GPR20, YPEL5, APOL5,
KCNG2, CBLC, CCL16, CDKL2, CSNK1G1, AP3D1, STAG2, KLF6, BRSK2, CDON, HADH, UNC5B, LMO3, FRAT1, AKAP8L, CRX, TAS2R9, MAML1, GLRX2, SHISAL1, BTN1A1, KCNJ4, ZNF10, SLC33A1, VGLL4,
LHX5, OSBPL8, METTL2B, RNASEH1, MOAP1, FXYD7, ACACA, RAD54B, NCOA3, GPR25, GPR171, INSR, GNRH2, HECTD4, UBE2L6, MARCKS, VWA8, BTNL8, SERF2, SCP2, NPEPL1, ARHGEF4, FOXJ1, CHRNB3, DAPK3,
FMO3, MGP, HSD17B7, HGSNAT, PDK1, LAMP3, THEM6, TMEM230, VPS26C, KIAA0087, EIF1AX, HTR1E, LMBRD1, SECISBP2L, OR7E19P, SRR, SLC18A3, FBXL5, COX6A2, CD1A, HYDIN, FGF17, ULK4, NFS1, CTNNA3,
GRIK3, SEC14L3, GORASP2, VAMP5, UBXN1, RBFOX1, BRME1, HLA-A, GUCA2B, CACNG2, RORA, TAS2R4, TINF2, SLC7A7, RBPJL, WFDC1, SH2D2A, ARHGAP25, SS18L1, PPP2R5C, TMEM87A, PRRC2B, PDE11A, HEYL, TULP2,
ZMYND11, CAST, ITPA, LILRB5, SSTR4, LOC100130331, BRF1, BPY2, NCOA6, CD2, OR51E2, PRR15L, RPL39, ZDHHC14, MYOT, TACSTD2, ALPI, CLPP, RBKS, STIM1, PCSK6, SSTR5, SLC6A5, VAMP3, B3GAT3,
CHRNA10, ITIH5, HIGD2A, SLC35E2B, UBXN4, CDK17, LTC4S, CYP46A1, LONP1, PUM1, CDC37L1, SBNO2, MGAT1, TIMP4, FARP1, RPS25, SP4, ENTPD2, GJA8, IDH1, SUCLG2, STS, MTNR1A, HSPB7, DPEP2,
STX11, LCK, CAPN1, ST8SIA4, AKAP8, ALAS2, TDRD7, SLC46A3, BTN2A1, SLC9A3, CLK4, PTPRN2, GAPVD1, DLEC1, UBA3, DSPP, ATP8B3, BET1, P2RY13, OXT, ACP6, PDCD1LG2, GHRHR, GRIP1, NOX3,
TSG101, OR1A1, CHAF1B, RGL2, PEX5L, CUL5, FOXO3, GPR132, CDKN2D, MAMLD1, PCDH1, APPL1, EMCN, RHEB, REEP5, PIK3C3

Gene set: U20S
